Compound: VALBENAZINE
Species: Homo sapiens
Database: Probes & Drugs

Targets (6):
- PTGS1 (prostaglandin-endoperoxide synthase 1): biochemical pActivity 4.94
- KCNH2 (potassium voltage-gated channel subfamily H member 2): biochemical pActivity 5.77
- HTR1A (5-hydroxytryptamine receptor 1A): biochemical pActivity 5.85
- TBXA2R (thromboxane A2 receptor): cellular pActivity 4.86
- OPRM1 (opioid receptor mu 1): biochemical pActivity 4.67
- SLC18A2 (solute carrier family 18 member A2): inhibitor, antagonist; biochemical pActivity 6.34; drug target
